absent caudal vertebrae
Mus musculus (genes given as human orthologs), Harmonizome dataset MPO Gene-Phenotype Associations

absence of all of the bony segments of the coccyx or tail (Mammalian Phenotype Ontology, MP_0004653)

Link: http://www.informatics.jax.org/searches/Phat.cgi?id=MP:0004653
Set type: phenotype
Association: gene-phenotype associations from phenotyping studies of knockout mice
Measurement: association by various assays depending on phenotype

Genes (7):
RPL38 TACC3 SP8 LFNG WNT5A PCSK5 ACAN
